open-angle glaucoma
Rattus norvegicus, Rat Genome Database disease ontology annotations

A glaucoma characterized by optic nerve damage resulting in progressive loss of visual field and increased pressure in the eye due to trabecular blockage.

Identifier: DOID:1067
Synonyms: compensated glaucoma; compensative glaucoma; glaucoma simplex; Open Angle Glaucomas; simple glaucoma; wide-angle glaucoma
Parent terms: is a glaucoma
Child terms with annotated genes: pigment dispersion syndrome (2); primary open angle glaucoma (51); hydrophthalmos (7); low tension glaucoma (15)
Evidence codes: ISO sequence orthology; ISS sequence or structural similarity

Genes annotated directly (25):
- Adrb2 (adrenoceptor beta 2): severity, ISO PMID:16785856
- Afap1 (actin filament associated protein 1): susceptibility, ISO PMID:25173105
- Apoc3 (apolipoprotein C3): ISO PMID:23860758
- Apoe (apolipoprotein E): susceptibility, ISO PMID:16110302
- Atxn2 (ataxin 2): ISO from CTD PMID:26752265
- Cav1 (caveolin 1): ISO from CTD PMID:20835238
- Cav2 (caveolin 2): ISO from CTD PMID:20835238
- Cdkn2b (cyclin-dependent kinase inhibitor 2B): disease progression, ISO PMID:22840486
- Col1a1 (collagen type I alpha 1 chain): ISO PMID:15161848
- Fndc3b (fibronectin type III domain containing 3B): ISO from CTD PMID:23291589
- Foxc1 (forkhead box C1): ISO from CTD PMID:26752265
- Gmds (GDP-mannose 4, 6-dehydratase): susceptibility, ISO PMID:25173105
- Il10 (interleukin 10): ISO PMID:23788371
- Il2 (interleukin 2): ISO PMID:21834929
- Meis2 (Meis homeobox 2): susceptibility, ISO PMID:29452408
- Mthfr (methylenetetrahydrofolate reductase): susceptibility, ISO PMID:15808177
- Myoc (myocilin): ISO from ClinVar PMID:10330365; ISO PMID:12860809; ISO from CTD PMID:21059646; 1 more
- Optn (optineurin): ISO PMID:11834836; ISO PMID:14627677; ISO from CTD PMID:21059646
- Pon1 (paraoxonase 1): ISO PMID:16411107
- Ptgs2 (prostaglandin-endoperoxide synthase 2): ISO from CTD PMID:16330497
- Tap1 (transporter 1, ATP binding cassette subfamily B member): susceptibility, ISO PMID:15887980
- Tmco1 (transmembrane and coiled-coil domains 1): ISO from CTD PMID:21532571
- Tnf (tumor necrosis factor): susceptibility, ISO PMID:20357201
- Txnrd2 (thioredoxin reductase 2): ISO from CTD PMID:26752265
- Wdr36 (WD repeat domain 36): ISO from CTD PMID:21059646

Shown not to apply (2):
- Mthfr : no association, ISO PMID:17558844
- Optn : no association, ISO PMID:16020311; ISO PMID:19096531

Further genes annotated to more specific terms (52):
- Acvr1 (activin A receptor type 1)
- Adamts10 (ADAM metallopeptidase with thrombospondin type 1 motif, 10)
- Adamts17 (ADAM metallopeptidase with thrombospondin type 1 motif, 17)
- Adipoq (adiponectin, C1Q and collagen domain containing)
- Adrb1 (adrenoceptor beta 1)
- Asb10 (ankyrin repeat and SOCS box-containing 10)
- Bdnf (brain-derived neurotrophic factor)
- Card10 (caspase recruitment domain family, member 10)
- Cdkn1a (cyclin-dependent kinase inhibitor 1A)
- Col18a1 (collagen type XVIII alpha 1 chain)
- Col6a3 (collagen type VI alpha 3 chain)
- Crp (C-reactive protein)
- Cyp1b1 (cytochrome P450, family 1, subfamily b, polypeptide 1)
- Ddx3x (DEAD-box helicase 3, X-linked)
- Edn1 (endothelin 1)
- Efemp1 (EGF-like fibulin extracellular matrix protein 1)
- Eln (elastin)
- Esr2 (estrogen receptor 2)
- Fastkd1 (FAST kinase domains 1)
- Flt1 (Fms related receptor tyrosine kinase 1)
- Frem2 (FRAS1 related extracellular matrix 2)
- Glul (glutamate-ammonia ligase)
- Gpnmb (glycoprotein nmb)
- Gstm1 (glutathione S-transferase mu 1)
- Gstt1 (glutathione S-transferase theta 1)
- Gucy1a1 (guanylate cyclase 1 soluble subunit alpha 1)
- Hspd1 (heat shock protein family D (Hsp60) member 1)
- Ifih1 (interferon induced with helicase C domain 1)
- Kcnq2 (potassium voltage-gated channel subfamily Q member 2)
- Kdr (kinase insert domain receptor)
- Lamb2 (laminin subunit beta 2)
- Loxl1 (lysyl oxidase-like 1)
- Ltbp2 (latent transforming growth factor beta binding protein 2)
- Mbl2 (mannose binding lectin 2)
- Mmp1 (matrix metallopeptidase 1)
- Nf1 (neurofibromin 1)
- Nos3 (nitric oxide synthase 3)
- Ntf4 (neurotrophin 4)
- Ntm (neurotrimin)
- Ogg1 (8-oxoguanine DNA glycosylase)
- Opa1 (OPA1, mitochondrial dynamin like GTPase)
- Pax6 (paired box 6)
- Slc1a1 (solute carrier family 1 member 1)
- Slc1a3 (solute carrier family 1 member 3)
- Sod1 (superoxide dismutase 1)
- Sod2 (superoxide dismutase 2)
- Tbk1 (TANK-binding kinase 1)
- Thbs1 (thrombospondin 1)
- Tlr4 (toll-like receptor 4)
- Tp53 (tumor protein p53)
- Tyr (tyrosinase)
- Vldlr (very low density lipoprotein receptor)
